DNA damage response, signal transduction by p53 class mediator resulting in transcription of p21 class mediator (GO:0006978)
Mus musculus, miEAA, GO Annotations indirect mature

microRNAs (20):
mmu-miR-138-5p, mmu-miR-294-3p, mmu-miR-291b-3p, mmu-miR-295-3p, mmu-miR-302b-3p, mmu-miR-105, mmu-miR-1971, mmu-miR-302d-3p, mmu-miR-302a-3p, mmu-miR-291a-3p, mmu-miR-687, mmu-miR-3110-5p, mmu-miR-3113-5p, mmu-miR-1981-5p, mmu-miR-150-5p, mmu-miR-5127, mmu-miR-10b-5p, mmu-miR-3087-3p, mmu-miR-5125, mmu-miR-3470b
